thalamus
Danio rerio, FishEnrichr library Anatomy GeneRIF Predicted zscore

Set type: genes predicted for the term from their co-expression with genes already linked to it

Genes (19):
- appa (amyloid beta precursor protein a)
- appb (amyloid beta precursor protein b)
- bhlhe22 (basic helix-loop-helix family, member e22)
- dmbx1a (diencephalon/mesencephalon homeobox 1a)
- dpysl3 (dihydropyrimidinase like 3)
- draxina (dorsal inhibitory axon guidance protein a)
- emx3 (empty spiracles homeobox 3)
- gap43 (growth associated protein 43)
- hsp70.3 (heat shock cognate 70-kd protein, tandem duplicate 3)
- lmx1bb (LIM homeobox transcription factor 1, beta b)
- mab21l1 (mab-21-like 1)
- nr2e1 (nuclear receptor subfamily 2, group E, member 1)
- nxph1 (neurexophilin 1)
- pou3f2b (POU class 3 homeobox 2b)
- rac3b (Rac family small GTPase 3b)
- scube1 (signal peptide, CUB domain, EGF-like 1)
- sim1a (SIM bHLH transcription factor 1a)
- stmn2b (stathmin 2b)
- tcf7l2 (transcription factor 7 like 2)
